ZNF776 (zinc finger protein 776)
Homo sapiens, ChEA3 tissue library, retina

Content: genes co-expressed with the factor in samples of this tissue

Co-expressed genes (300):
CECR2, ZNF134, ZNF606, NEXMIF, CBFA2T2, ARK2C, ZNF253, ZNF737, ZNF154, ZIK1, PAK5, ZNF211, YPEL1, ZNF491, GPRASP3, ZNF160, DNAAF9, PCDH19, ZNF627, RP5-981L23.2, TTC3, ZIC3, SPIN3, ZMAT1, DPY19L3,
ZNF417, LRRC37B, WSB1, ZNF551, PAK3, ZNF334, ZNF711, ZNF781, VEZF1, ZNF528, CEP95, DLG3, HMGN1, CARD8, DDX17, SEZ6L, PAXBP1, ZNF337, MSI2, TCEAL7, ZNF841, RBM39, ZNF302, ARMCX4, MYT1,
ZNF763, ZNF671, ZNF558, ZNF83, ZNF550, INSM1, CDH20, ZNF397, OFD1, TMEM121B, ZNF616, KIZ, NREP, GOLGA6L9, MBTD1, ZNF418, CTD-3018O17.5, POLI, RNF38, SUGP2, INTS6L, MSL1, PAFAH1B1, GTF2IP4, PCYT1B,
NOVA2, VSTM2B, ZNF577, ZFP30, RRN3P1, RALGPS1, ABAT, TM2D3, ZNF649, ZCCHC18, SMIM17, OLIG2, RP4-669P10.19, PARP6, RHBDL3, CDK5R1, CASC3, KDM3A, TRAPPC13P1, NHS, SEPTIN6, RND2, SS18L1, ZNF260, ZNF254,
GRK3, ZNF532, MAGOH2P, PIAS1, SRRM4, PRPSAP2, KIAA0408, ZNF586, ZNF559, SON, POGZ, RBMX, ZNF507, ZNF136, ADARB1, CNTNAP4, UBXN7, ZNF24, DACH2, ZKSCAN2, ZNF135, DACH1, VN1R108P, ANP32A, LUC7L3,
HUNK, CD200, ULK2, GSE1, YTHDC1, ZNF521, MAGEE2, C21orf91, BRWD3, ZNF181, TCP11X2, ZNF587, FAM219B, ZSCAN29, LGI4, PLP1, TMEM35A, SEPTIN3, ZCCHC12, KMT5B, PRKAR2B, CHRNB4, ASXL3, PHC1, NINL,
ZNF227, TMEM170A, ZNF610, ZNF180, CLK1, PEG3, TTLL9, NLGN4X, CCNG2, RHOT1, KDM6A, NUDT11, GPM6A, ZNF738, SCN3B, AC074141.3, GTF2IP1, AGO4, DNMT3B, KMT2E, LLNLF-187D8.1, MMD, TRIM52, NXF2B, KIF5C,
ZNF304, ZNF614, PJA1, ZNF624, ZNF594, HTATSF1, ZNF641, PKIA, RFPL3S, ZNF350, GDPD1, ZNF112, MTMR4, ZNF549, GPR173, TCP10L3, RAB2B, PHF10, HSDL1, TOX3, SENP7, ZNF461, OGA, NCBP3, RP11-437B10.1,
GABPB1, ZNF512, EPC1, EPM2AIP1, ZNF382, GNG2, ZBED5, KCTD15, ADAMTS18, ZSWIM5, IQCN, NCAM1, KLHL7, RTL5, SLC7A3, SETBP1, DYRK1A, KIDINS220, NCAN, SRSF5, SHISA7, RALGAPA2, SCML2P2, SKA2, C2CD5,
ZNF266, CRKL, CH17-258A22.4, CELF2, KLHL14, ZNF609, ZNF821, RPAIN, RBBP6, EML1, LTN1, ZNF329, CCP110, RAB39B, HNRNPA3, SHD, NSG2, SRSF6, SLC25A27, CBFA2T3, CXXC4, ZDHHC8BP, EWSR1, RBM6, HNRNPDL,
ZFP1, BNIP3P9, ADNP, TENM1, POLR3F, ZFP14, DMTF1, NALF2, CD24, PAIP2, RAB11FIP1P1, ZNF420, RSRC2, TARS3, ZNF582, PCMTD2, ZNF708, TEX14BP, RP11-242D8.2, HMGN2P15, ZNF22, ZKSCAN8, ZNF43, SMARCE1, ZNF529,
DCLK1, ZNF404, SOX2, PNISR, PIP4K2B, RP11-266L9.6, ASTN1, ATL1, HNRNPA2B1, RAB28P5, MOB3B, RNPC3, CELF4, GPRASP2, GRIA2, SEMA6D, ZNF175, RNF146, PCDH11X, WDR19, ZC3H12B, CBLN2, DCAF7, ZSCAN26, RIBC2
